Organism: Mus musculus (genes given as human orthologs)
Source: Harmonizome dataset MPO Gene-Phenotype Associations
Set type: phenotype
Association: gene-phenotype associations from phenotyping studies of knockout mice
Measurement: association by various assays depending on phenotype

Genes (138):
- PTH1R (parathyroid hormone 1 receptor)
- KITLG (KIT ligand)
- CTSK (cathepsin K)
- TLR2 (toll like receptor 2)
- CCN3 (cellular communication network factor 3)
- CLEC2D (C-type lectin domain family 2 member D)
- FASLG (Fas ligand)
- IL1B (interleukin 1 beta)
- TRAF6 (TNF receptor associated factor 6)
- FRZB (frizzled related protein)
- COL1A1 (collagen type I alpha 1 chain)
- PTPRC (protein tyrosine phosphatase receptor type C)
- SLC4A2 (solute carrier family 4 member 2)
- CSF1 (colony stimulating factor 1)
- MITF (melanocyte inducing transcription factor)
- WDR1 (WD repeat domain 1)
- HCST (hematopoietic cell signal transducer)
- LIF (LIF interleukin 6 family cytokine)
- LRRK1 (leucine rich repeat kinase 1)
- FZD9 (frizzled class receptor 9)
- NR3C1 (nuclear receptor subfamily 3 group C member 1)
- CRTAP (cartilage associated protein)
- CCR2 (C-C motif chemokine receptor 2)
- SIGLEC15 (sialic acid binding Ig like lectin 15)
- ANKH (ANKH inorganic pyrophosphate transport regulator)
- BMAL1 (basic helix-loop-helix ARNT like 1)
- CALCB (calcitonin related polypeptide beta)
- TOB2 (transducer of ERBB2, 2)
- GPR65 (G protein-coupled receptor 65)
- ANO6 (anoctamin 6)
- RAG1 (recombination activating 1)
- SQSTM1 (sequestosome 1)
- ACP5 (acid phosphatase 5, tartrate resistant)
- JAK1 (Janus kinase 1)
- SATB2 (SATB homeobox 2)
- CTHRC1 (collagen triple helix repeat containing 1)
- IL20RA (interleukin 20 receptor subunit alpha)
- NBR1 (NBR1 autophagy cargo receptor)
- IRAK3 (interleukin 1 receptor associated kinase 3)
- MMP14 (matrix metallopeptidase 14)
- COL12A1 (collagen type XII alpha 1 chain)
- INPP4B (inositol polyphosphate-4-phosphatase type II B)
- NCOA1 (nuclear receptor coactivator 1)
- ALPL (alkaline phosphatase, biomineralization associated)
- GAB2 (GRB2 associated binding protein 2)
- FARP2 (FERM, ARH/RhoGEF and pleckstrin domain protein 2)
- ATP6V0D2 (ATPase H+ transporting V0 subunit d2)
- ADIPOQ (adiponectin, C1Q and collagen domain containing)
- KHDRBS1 (KH RNA binding domain containing, signal transduction associated 1)
- FGFR1 (fibroblast growth factor receptor 1)
- STAT1 (signal transducer and activator of transcription 1)
- FGFR2 (fibroblast growth factor receptor 2)
- LRP5 (LDL receptor related protein 5)
- SOST (sclerostin)
- RUNX2 (RUNX family transcription factor 2)
- CLDN18 (claudin 18)
- HIVEP3 (HIVEP zinc finger 3)
- WWOX (WW domain containing oxidoreductase)
- IL6ST (interleukin 6 cytokine family signal transducer)
- FBN2 (fibrillin 2)
- USP1 (ubiquitin specific peptidase 1)
- AXIN2 (axin 2)
- CASP3 (caspase 3)
- MGP (matrix Gla protein)
- CRY2 (cryptochrome circadian regulator 2)
- SRC (SRC proto-oncogene, non-receptor tyrosine kinase)
- IRS1 (insulin receptor substrate 1)
- CAMK4 (calcium/calmodulin dependent protein kinase IV)
- GNPTAB (N-acetylglucosamine-1-phosphate transferase subunits alpha and beta)
- MEPE (matrix extracellular phosphoglycoprotein)
- INPP5D (inositol polyphosphate-5-phosphatase D)
- SBNO2 (strawberry notch homolog 2)
- GPR55 (G protein-coupled receptor 55)
- ESRRA (estrogen related receptor alpha)
- CYP19A1 (cytochrome P450 family 19 subfamily A member 1)
- FBN1 (fibrillin 1)
- SYK (spleen associated tyrosine kinase)
- CLCN7 (Cl-/H+ antiporter 7)
- PTGER4 (prostaglandin E receptor 4)
- SPARC (secreted protein acidic and cysteine rich)
- IBSP (integrin binding sialoprotein)
- DCSTAMP (dendrocyte expressed seven transmembrane protein)
- GC (GC vitamin D binding protein)
- KL (klotho)
- GSK3B (glycogen synthase kinase 3 beta)
- PLEKHO1 (pleckstrin homology domain containing O1)
- CNOT3 (CCR4-NOT transcription complex subunit 3)
- THRA (thyroid hormone receptor alpha)
- TCIRG1 (T cell immune regulator 1, ATPase H+ transporting V0 subunit a3)
- CD68 (CD68 molecule)
- AGER (advanced glycosylation end-product specific receptor)
- IL1R1 (interleukin 1 receptor type 1)
- RPS6KA3 (ribosomal protein S6 kinase A3)
- CNMD (chondromodulin)
- TNFRSF11A (TNF receptor superfamily member 11a)
- NOS2 (nitric oxide synthase 2)
- HTR1B (5-hydroxytryptamine receptor 1B)
- GPR68 (G protein-coupled receptor 68)
- GALC (galactosylceramidase)
- ESR1 (estrogen receptor 1)
- TMEM64 (transmembrane protein 64)
- AKR1A1 (aldo-keto reductase family 1 member A1)
- SH3BP2 (SH3 domain binding protein 2)
- SMURF1 (SMAD specific E3 ubiquitin protein ligase 1)
- CTSV (cathepsin V)
- IAPP (islet amyloid polypeptide)
- OSTM1 (osteoclastogenesis associated transmembrane protein 1)
- IL6 (interleukin 6)
- ADRB2 (adrenoceptor beta 2)
- ABCB4 (ATP binding cassette subfamily B member 4)
- APOE (apolipoprotein E)
- TNFRSF11B (TNF receptor superfamily member 11b)
- SPP1 (secreted phosphoprotein 1)
- PHEX (phosphate regulating endopeptidase X-linked)
- LIMD1 (LIM domain containing 1)
- TYROBP (transmembrane immune signaling adaptor TYROBP)
- BGLAP (bone gamma-carboxyglutamate protein)
- EIF2AK3 (eukaryotic translation initiation factor 2 alpha kinase 3)
- ENPP1 (ectonucleotide pyrophosphatase/phosphodiesterase 1)
- FOSL2 (FOS like 2, AP-1 transcription factor subunit)
- FBLIM1 (filamin binding LIM protein 1)
- CSF1R (colony stimulating factor 1 receptor)
- SLC39A13 (solute carrier family 39 member 13)
- THRB (thyroid hormone receptor beta)
- NLRP3 (NLR family pyrin domain containing 3)
- GSN (gelsolin)
- WAS (WASP actin nucleation promoting factor)
- PTPRE (protein tyrosine phosphatase receptor type E)
- TNFSF11 (TNF superfamily member 11)
- CD47 (CD47 molecule)
- FGFR3 (fibroblast growth factor receptor 3)
- ITGB3 (integrin subunit beta 3)
- NOS3 (nitric oxide synthase 3)
- NPR3 (natriuretic peptide receptor 3)
- LTBP3 (latent transforming growth factor beta binding protein 3)
- SUCO (SUN domain containing ossification factor)
- GJA1 (gap junction protein alpha 1)
- CEBPB (CCAAT enhancer binding protein beta)

Gene list: abnormal bone remodeling
aberrant process of the continuous turnover of bone matrix and mineral that involves a balance of resorption and reactive bone formation by osteoclasts and osteoblasts, respectively (Mammalian Phenotype Ontology, MP_0002998)
Link: http://www.informatics.jax.org/searches/Phat.cgi?id=MP:0002998
